GO term: nephric duct morphogenesis
Species: Sus scrofa
Database: Gene Ontology annotations
Description: The process in which the anatomical structures of the nephric duct are generated and organized. A nephric duct is a tube that drains a primitive kidney.
Identifier: GO:0072178
Parent terms: is a epithelial tube morphogenesis; part of nephric duct development
Child terms with annotated genes: nephric duct elongation (1); nephric duct formation (1); mesonephric duct morphogenesis (1)
Aspect: biological process
Evidence codes: IEA electronic annotation

Genes annotated directly (2):
- GATA3 (GATA binding protein 3): involved in, IEA
- LHX1 (LIM homeobox 1): involved in, IEA

Further genes annotated to more specific terms (1):
- OSR1 (odd-skipped related transcription factor 1)
